Organism: Homo sapiens
Source: Harmonizome dataset HMDB Metabolites of Enzymes
Set type: metabolite
Association: protein-metabolite associations by manual literature curation
Measurement: association by literature curation

Genes (34):
LPL, APOE, CPT1A, CD36, PNPLA4, PNLIPRP2, CETP, CPT1B, PNLIP, DGAT1, MGLL, CPT2, CEL, MOGAT3, MOGAT1, P4HB, LIPE, APOC3, PNLIPRP1, PLB1, PNPLA3, MOGAT2, APOA5, LIPA, CES1,
APOB, APOA4, LIPC, SLC27A1, MTTP, LIPG, APOA1, LIPF, DGAT2

Gene set: TG(16:1(9Z)/22:6(4Z,7Z,10Z,13Z,16Z,19Z)/20:5(5Z,8Z,11Z,14Z,17Z))
Link: http://www.hmdb.ca/metabolites/HMDB49047
